Organism: Mus musculus
Source: Gene Ontology annotations
Aspect: biological process
Evidence codes: IBA biological aspect of ancestor; IDA direct assay; IEA electronic annotation; IGI genetic interaction; IMP mutant phenotype; ISO sequence orthology; ISS sequence or structural similarity

Genes annotated directly (22):
- Trp73 (transformation related protein 73): acts upstream of or within, IDA PMID:15483136
- Timm50 (translocase of inner mitochondrial membrane 50): acts upstream of or within, ISO PMID:15044455
- Sod2 (superoxide dismutase 2, mitochondrial): acts upstream of or within, IMP PMID:10212301; IMP PMID:15642323
- Smad3 (SMAD family member 3): involved in, ISO; IEA
- Bbc3 (BCL2 binding component 3): involved in, IBA; IEA; ISO; ISS PMID:11463391
- Bid (BH3 interacting domain death agonist): acts upstream of or within, IMP (occurs in hepatocyte; occurs in liver) PMID:11369777 | involved in, IDA PMID:18084238; ISO; IEA
- Ggct (gamma-glutamyl cyclotransferase): involved in, ISS; IEA; ISO
- Trp53 (transformation related protein 53): acts upstream of or within, IGI with Bax PMID:14963330; IDA PMID:15483136
- Bad (BCL2-associated agonist of cell death): acts upstream of or within, IMP PMID:12431371
- Casp2 (caspase 2): involved in, ISO
- Bax (BCL2-associated X protein): acts upstream of or within, IDA PMID:12925707; IDA PMID:14614769; IDA PMID:14623868; IGI with Trp53 PMID:14963330; 2 more | involved in, IBA; IEA; ISO
- Pmaip1 (phorbol-12-myristate-13-acetate-induced protein 1): acts upstream of or within, IMP PMID:12952892 | involved in, IDA PMID:14699081; IEA
- Bak1 (BCL2-antagonist/killer 1): involved in, IMP PMID:10950869; ISS; IBA; ISO; 1 more
- Bok (BCL2-related ovarian killer): involved in, IBA; IEA; ISO
- Atp7a (ATPase, copper transporting, alpha polypeptide): acts upstream of or within, IMP (occurs in brain) PMID:11311799
- Jun (Jun proto-oncogene, AP-1 transcription factor subunit): involved in, ISO; IEA
- Sfn (stratifin): involved in, IEA; ISO
- Cck (cholecystokinin): involved in, ISO
- Fzd9 (frizzled class receptor 9): involved in, ISS
- Bcl2l1 (BCL2-like 1): acts upstream of or within, IGI with Bax PMID:17052454 | involved in, IBA; IEA; ISO
- Mapk9 (mitogen-activated protein kinase 9): involved in, ISO
- Bcl2 (B cell leukemia/lymphoma 2): involved in, IDA PMID:9843949; IBA

Genes annotated directly: involved in, IBA (5):
Bcl2a1a, Bcl2a1d, Bcl2l10, Bcl2l2, Mcl1

GO term: release of cytochrome c from mitochondria
The process that results in the movement of cytochrome c from the mitochondrial intermembrane space into the cytosol, which is part of the apoptotic signaling pathway and leads to caspase activation.
Identifier: GO:0001836
Parent terms: is a apoptotic mitochondrial changes; part of apoptotic signaling pathway
